Gene set: body mass; triglycerides; cholesterol, total; blood pressure; leptin; apoa1; apoa2; fasting blood sugar; fasting blood sugar
Species: Homo sapiens
Database: Harmonizome dataset GAD Gene-Disease Associations
Description: disease cluster belonging to disease group metabolic (Genetic Association Database)
Set type: disease
Association: gene-disease associations curated from genetic association studies
Measurement: genetic association by data aggregation from genome-wide association and other genetic association studies

Genes (9):
- APOA1 (apolipoprotein A1)
- APOA2 (apolipoprotein A2)
- APOA4 (apolipoprotein A4)
- APOC3 (apolipoprotein C3)
- APOE (apolipoprotein E)
- CETP (cholesteryl ester transfer protein)
- CYP7A1 (cytochrome P450 family 7 subfamily A member 1)
- LIPC (lipase C, hepatic type)
- MTTP (microsomal triglyceride transfer protein)
